GO term: G0 to G1 transition
Species: Homo sapiens
Database: Gene Ontology annotations
Description: The mitotic cell cycle phase transition whose occurrence commits the cell from the G0 quiescent state to the G1 phase. Under certain conditions, cells exit the cell cycle during G1 and remain in the G0 state as nongrowing, non-dividing (quiescent) cells. Appropriate stimulation of such cells induces them to return to G1 and resume growth and division. The G0 to G1 transition is accompanied by many changes in the program of gene expression.
Identifier: GO:0045023
Parent terms: is a cell cycle process
Aspect: biological process
Evidence codes: IDA direct assay; TAS traceable author statement

Genes annotated directly (2):
- CCNC (cyclin C): involved in, IDA PMID:15084261
- CDK3 (cyclin dependent kinase 3): involved in, IDA PMID:15084261; TAS PMID:15084261

Complexes and other annotated entities (1):
- Cyclin C-CDK3 complex: involved in, IDA PMID:15084261
